# AUUCAGA

Organism: Homo sapiens
Source: miEAA, miRBase Seed family mature

microRNAs (1):
hsa-miR-892c-5p
